GO term: negative regulation of muscle cell differentiation
Species: Bos taurus
Database: Gene Ontology annotations
Description: Any process that stops, prevents, or reduces the frequency, rate or extent of muscle cell differentiation.
Identifier: GO:0051148
Synonyms: down regulation of muscle cell differentiation; down-regulation of muscle cell differentiation; downregulation of muscle cell differentiation
Parent terms: is a negative regulation of cell differentiation; is a regulation of muscle cell differentiation
Regulates: negatively regulates muscle cell differentiation
Child terms with annotated genes: negative regulation of smooth muscle cell differentiation (5); negative regulation of striated muscle cell differentiation (8)
Aspect: biological process
Evidence codes: IEA electronic annotation; ISS sequence or structural similarity

Genes annotated directly (5):
- ID2 (inhibitor of DNA binding 2): involved in, IEA
- ZC3H11A (zinc finger CCCH-type containing 11A): involved in, IEA
- PTBP1 (polypyrimidine tract binding protein 1): involved in, ISS; IEA
- IGF2 (insulin like growth factor 2): involved in, ISS
- TCF23 (transcription factor 23): involved in, IEA

Further genes annotated to more specific terms (13):
HEY1, DLL1, BHLHA15, FRS2, DKK1, HDAC5, SHH, BHLHE41, FZD7, EREG, NFATC1, NOTCH1, NFATC3
